IGF1R (Homo sapiens): relations recorded in curated interaction databases

IGF1R interacts with A2M (IntAct/BioGRID) [PMID 35384245]; AAAS (IntAct/BioGRID) [PMID 35384245]; ABCF2 (IntAct/BioGRID) [PMID 35384245]; ACBD3 (IntAct/BioGRID) [PMID 35384245]; ACOT2 (IntAct/BioGRID) [PMID 35384245]; ACSL3 (IntAct/BioGRID) [PMID 35384245]; ADAM10 (IntAct/BioGRID) [PMID 35384245]; ADAMTS1 (IntAct/BioGRID) [PMID 35384245]; ADAMTS4 (BioGRID) [PMID 33961781]; AGO2 (IntAct) [PMID 27956702]; AKAP8L (IntAct/BioGRID) [PMID 35384245]; AKR7A2 (BioGRID) [PMID 36736316]; AKT1 (BioGRID) [PMID 29523594]; ALDH3A2 (IntAct/BioGRID) [PMID 35384245]; AMY2A (IntAct/BioGRID) [PMID 21988832]; APBB1 (BioGRID) [PMID 27836546]; APP (BioGRID) [PMID 21832049]; APPL1 (BioGRID) [PMID 29523594]; ARF4 (IntAct/BioGRID) [PMID 35384245]; ARFGAP3 (IntAct/BioGRID) [PMID 35384245]; ARFGEF3 (BioGRID) [PMID 28555617]; ARHGAP1 (IntAct/BioGRID) [PMID 35384245]; ARHGEF12 (IntAct/BioGRID/HPRD) [PMID 11724822]; ARHGEF2 (IntAct/BioGRID) [PMID 35384245]; ARRB1 (IntAct/BioGRID) [PMID 15878855, 21685939, 33158816].
IGF1R interacts with ARRB2 (BioGRID) [PMID 15878855, 19165858, 23188799, 33158816]; ATP5F1A (BioGRID) [PMID 27684187]; ATP5F1C (IntAct/BioGRID) [PMID 35384245]; ATP6V1F (IntAct/BioGRID) [PMID 35384245]; BAP1 (IntAct/BioGRID) [PMID 25640309]; BRAF (BioGRID) [PMID 27684187]; C11orf52 (BioGRID) [PMID 34079125]; CACHD1 (BioGRID) [PMID 35384245]; CAD (BioGRID) [PMID 27684187]; CALM1 (BioGRID) [PMID 35384245]; CALM2 (IntAct/BioGRID) [PMID 35384245]; CALM3 (BioGRID) [PMID 35384245]; CALU (IntAct/BioGRID) [PMID 35384245]; CAMP (BioGRID) [PMID 21685939]; CANX (IntAct/BioGRID) [PMID 35271311, 35384245]; CAV1 (BioGRID/HPRD) [PMID 18286479, 18632619]; CBL (BioGRID/HPRD) [PMID 18632619, 36543142]; CCDC115 (IntAct/BioGRID) [PMID 35384245]; CCDC47 (IntAct/BioGRID) [PMID 35384245]; CCDC50 (IntAct/BioGRID) [PMID 35384245]; CCDC6 (BioGRID) [PMID 32062451]; CD48 (BioGRID) [PMID 33961781]; CDC37 (IntAct/BioGRID) [PMID 27684187, 35384245]; CDCA3 (IntAct/BioGRID) [PMID 35384245]; CDH2 (IntAct/BioGRID) [PMID 35384245].
IGF1R interacts with CDH3 (IntAct) [PMID 21317933]; CDK1 (IntAct/BioGRID) [PMID 35384245]; CDK3 (BioGRID) [PMID 27684187]; CDK4 (BioGRID) [PMID 28205554]; CDK5RAP3 (IntAct/BioGRID) [PMID 35384245]; CDKAL1 (IntAct/BioGRID) [PMID 35384245]; CDKN2B (BioGRID) [PMID 28205554]; CELA3A (BioGRID) [PMID 33961781]; CFTR (IntAct) [PMID 36012204]; CISD3 (IntAct/BioGRID) [PMID 35384245]; CKAP4 (IntAct/BioGRID) [PMID 35384245]; CLCC1 (IntAct/BioGRID) [PMID 35384245]; CLGN (IntAct/BioGRID) [PMID 35384245]; CLSPN (BioGRID) [PMID 36736316]; CLTC (BioGRID) [PMID 18286479]; CLU (BioGRID) [PMID 27684187]; CNP (IntAct/BioGRID) [PMID 35384245]; CNPY3 (IntAct/BioGRID) [PMID 35384245]; COQ8B (IntAct/BioGRID) [PMID 35384245]; CPD (IntAct/BioGRID) [PMID 35384245]; CPNE3 (IntAct/BioGRID) [PMID 35384245]; CRK (IntAct/HPRD) [PMID 15522217]; CRKL (IntAct/BioGRID/HPRD) [PMID 15522217, 25241761]; CSK (BIND/IntAct/BioGRID/HPRD) [PMID 10026153]; CST11 (BioGRID) [PMID 33961781].
IGF1R interacts with CTNNB1 (IntAct/BioGRID) [PMID 22261717, 27684187]; CUL3 (BioGRID) [PMID 35563538]; CYP17A1 (IntAct/BioGRID) [PMID 25640309]; DDOST (IntAct/BioGRID) [PMID 35384245]; DDRGK1 (IntAct/BioGRID) [PMID 35384245]; DHFR2 (BioGRID) [PMID 33961781]; DNAH10 (IntAct/BioGRID) [PMID 35384245]; DNAJA1 (IntAct/BioGRID) [PMID 35384245]; DNAJA2 (IntAct/BioGRID) [PMID 35384245]; DNAJA3 (IntAct/BioGRID) [PMID 35384245]; DNAJB11 (IntAct/BioGRID) [PMID 35384245]; DNAJB12 (IntAct/BioGRID) [PMID 35384245]; DNAJB9 (BioGRID) [PMID 33961781]; DNAJC10 (IntAct/BioGRID) [PMID 35384245]; DNAJC3 (IntAct/BioGRID) [PMID 35384245]; DNASE1L1 (BioGRID) [PMID 33961781]; DOK4 (HPRD) [PMID 12730241]; DOK5 (HPRD) [PMID 12730241]; DPM1 (IntAct/BioGRID) [PMID 35384245]; DPP4 (BioGRID) [PMID 34709727]; DSC3 (IntAct/BioGRID) [PMID 35384245]; DUS3L (IntAct/BioGRID) [PMID 35384245]; DUSP10 (IntAct/BioGRID) [PMID 28065597]; DUSP14 (IntAct/BioGRID) [PMID 28065597]; DUSP15 (IntAct/BioGRID) [PMID 28065597].
IGF1R interacts with DUSP18 (IntAct/BioGRID) [PMID 28065597]; DUSP19 (IntAct/BioGRID) [PMID 28065597]; DUSP21 (IntAct/BioGRID) [PMID 28065597]; DUSP26 (IntAct/BioGRID) [PMID 28065597]; DUSP29 (IntAct/BioGRID) [PMID 28065597]; EEA1 (BioGRID/HPRD) [PMID 18632619]; EEF1A1 (BioGRID) [PMID 27684187]; EEF2 (BioGRID) [PMID 27684187]; EGFL7 (IntAct/BioGRID) [PMID 35384245]; EGFR (BioGRID) [PMID 17047074, 17307140]; EGLN1 (IntAct/BioGRID) [PMID 35384245]; EHBP1 (IntAct/BioGRID) [PMID 35384245]; EHD1 (BIND/BioGRID/HPRD) [PMID 11423532]; EIF2S1 (IntAct/BioGRID) [PMID 35384245]; EIF2S2 (IntAct/BioGRID) [PMID 35384245]; EIF4A3 (BioGRID) [PMID 27684187]; EMD (IntAct/BioGRID) [PMID 35384245]; EPHA2 (IntAct/BioGRID) [PMID 35384245]; ERBB2 (BioGRID) [PMID 17307140, 30898150]; ERLEC1 (IntAct/BioGRID) [PMID 35384245]; ERO1B (IntAct/BioGRID) [PMID 35384245]; ESR1 (BioGRID/HPRD) [PMID 10749889, 14764897, 16113100, 24051437, 26348925, 28555617]; ESYT1 (IntAct/BioGRID) [PMID 35384245]; FAM171A1 (IntAct/BioGRID) [PMID 35384245]; FANCD2 (IntAct/BioGRID) [PMID 35384245].
IGF1R interacts with FANCI (IntAct/BioGRID) [PMID 35384245]; FBXO2 (BioGRID) [PMID 33961781]; FBXO6 (BioGRID) [PMID 22268729]; FCHO2 (IntAct/BioGRID) [PMID 35384245]; FDPS (BioGRID) [PMID 26344197]; FERMT2 (IntAct/BioGRID) [PMID 35384245]; FFAR2 (IntAct/BioGRID) [PMID 21988832]; FGD5 (BioGRID) [PMID 33762435]; FGFR1 (BioGRID) [PMID 35384245]; FGFR4 (BioGRID) [PMID 28205554]; FIBIN (BioGRID) [PMID 33961781]; FKBP10 (BioGRID) [PMID 35384245]; FNDC3A (IntAct/BioGRID) [PMID 35384245]; FSCN1 (IntAct) [PMID 34591642]; GAB1 (IntAct/BioGRID) [PMID 35384245]; GANAB (IntAct/BioGRID) [PMID 35384245]; GCN1 (IntAct/BioGRID) [PMID 35384245]; GGA3 (IntAct/BioGRID) [PMID 35384245]; GGH (IntAct/BioGRID) [PMID 35384245]; GHR (BioGRID) [PMID 15044591]; GIGYF1 (HPRD) [PMID 12771153]; GIPC1 (HPRD) [PMID 11445579]; GJA1 (BioGRID) [PMID 34079125]; GLA (IntAct/BioGRID) [PMID 35384245]; GLRX3 (IntAct) [PMID 34591642].
IGF1R interacts with GLUD1 (IntAct/BioGRID) [PMID 35384245]; GNAI1 (BioGRID/HPRD) [PMID 10644671]; GNAI2 (HPRD) [PMID 11120746]; GNAQ (IntAct) [PMID 31585087]; GPIHBP1 (BioGRID) [PMID 33961781]; GPRASP1 (BioGRID) [PMID 36042202]; GPRIN3 (IntAct/BioGRID) [PMID 35384245]; GRB10 (BIND/IntAct/BioGRID/HPRD) [PMID 8621530, 8764099, 8776723, 9369444, 9506989, 12697834 and 3 more]; GRB14 (IntAct/BioGRID) [PMID 21988832]; GRB2 (IntAct/BioGRID) [PMID 35384245]; GRM1 (BioGRID) [PMID 28205554]; GRP (IntAct) [PMID 15629149, 31585087]; GSS (IntAct) [PMID 34591642]; GXYLT1 (IntAct/BioGRID) [PMID 35384245]; HACD3 (IntAct/BioGRID) [PMID 35384245]; HADHA (IntAct/BioGRID) [PMID 35384245]; HAX1 (IntAct/BioGRID) [PMID 35384245]; HDAC3 (BioGRID) [PMID 29523594]; HLA-A (IntAct/BioGRID) [PMID 35384245]; HLA-C (IntAct/BioGRID) [PMID 35384245]; HLA-DRA (BioGRID) [PMID 33961781]; HNF1A (BIND) [PMID 14988562]; HNRNPL (BioGRID) [PMID 28611215]; HOXA9 (IntAct) [PMID 31585087]; HOXC6 (IntAct/BioGRID) [PMID 25640309].
IGF1R interacts with HPGD (IntAct) [PMID 31585087]; HSD17B12 (IntAct/BioGRID) [PMID 35384245]; HSP90AA1 (BioGRID) [PMID 22939624, 27684187]; HSP90AB1 (IntAct/BioGRID) [PMID 22939624, 27684187]; HSP90B1 (IntAct/BioGRID) [PMID 27684187, 35384245]; HSPA1A (BioGRID) [PMID 35384245]; HSPA1B (BioGRID) [PMID 35384245]; HSPA4L (IntAct/BioGRID) [PMID 35384245]; HSPA5 (BioGRID) [PMID 27684187]; HSPA7 (BioGRID) [PMID 35384245]; HSPA8 (BioGRID) [PMID 27684187]; HSPD1 (IntAct) [PMID 31585087]; HYOU1 (IntAct/BioGRID) [PMID 35384245]; IDS (BioGRID) [PMID 33961781]; IFNA1 (IntAct) [PMID 31585087]; IFNA13 (IntAct) [PMID 31585087]; IGF1 (BIND/IntAct/DIP/BioGRID/HPRD) [PMID 1852007, 8452530, 11287679, 15604363, 21645859, 26027733]; IGF2 (IntAct/BioGRID/HPRD) [PMID 9972281, 33961781, 35384245, 36736316]; IGFBP3 (BioGRID/HPRD) [PMID 9389554]; IL13RA2 (IntAct/BioGRID) [PMID 25640309]; ILKAP (IntAct/BioGRID) [PMID 28065597]; INF2 (IntAct/BioGRID) [PMID 35384245]; INS (BIND/IntAct/HPRD) [PMID 1851182, 15604363, 26496610]; INSR (IntAct/DIP/BioGRID/HPRD) [PMID 7895674, 8452530, 18278056, 26027733, 27684187, 34591642 and 1 more]; INSRR (IntAct/BioGRID) [PMID 33961781, 35384245].
IGF1R interacts with IRS1 (BIND/IntAct/BioGRID/HPRD) [PMID 7541045, 7559507, 8776723, 8895367, 10026153, 10082579 and 2 more]; IRS2 (BIND/IntAct/HPRD) [PMID 8626379, 8662806, 9852124]; IRS4 (HPRD) [PMID 11316748]; ITGAV (IntAct/BioGRID) [PMID 35384245]; ITGB1 (BIND/IntAct/BioGRID/HPRD) [PMID 11884618, 14522909, 15289498, 35384245]; JAK1 (BIND/BioGRID/HPRD) [PMID 9492017]; JAK2 (BioGRID/HPRD) [PMID 10747872, 15044591]; JUP (BioGRID) [PMID 27684187]; KCNIP3 (IntAct/BioGRID) [PMID 25416956, 32296183]; KCNJ2 (IntAct) [PMID 32541000]; KCNK3 (IntAct) [PMID 36012204]; KDELR2 (BioGRID) [PMID 28205554]; KIAA1549 (BioGRID) [PMID 27684187]; KIF13A (IntAct/BioGRID) [PMID 35384245]; KL (HPRD) [PMID 18762812]; KLK5 (IntAct/BioGRID) [PMID 25640309]; KRAS (BioGRID) [PMID 27684187, 34079125]; KRT27 (HPRD) [PMID 15629149]; KRT6B (BioGRID) [PMID 35384245]; LAMP1 (BioGRID) [PMID 18286479]; LAMTOR1 (BioGRID) [PMID 34079125]; LECT2 (IntAct) [PMID 31585087]; LEF1 (IntAct) [PMID 22261717]; LGALS1 (BioGRID) [PMID 33961781]; LGALS3BP (IntAct/BioGRID) [PMID 35384245].
IGF1R interacts with LLGL1 (IntAct/BioGRID) [PMID 35384245]; LONP1 (IntAct/BioGRID) [PMID 35384245]; LRRC59 (IntAct/BioGRID) [PMID 35384245]; LTN1 (IntAct/BioGRID) [PMID 35384245]; LY86 (BioGRID) [PMID 33961781]; LYN (BioGRID) [PMID 34079125]; LYPD3 (IntAct/BioGRID) [PMID 25640309]; LYZL1 (BioGRID) [PMID 33961781]; LYZL2 (IntAct/BioGRID) [PMID 28514442]; MAD2L1 (BioGRID) [PMID 36736316]; MAP2K1 (BioGRID) [PMID 27684187]; MAP3K5 (HPRD) [PMID 12556535]; MAP4K4 (IntAct/BioGRID) [PMID 35384245]; MATK (BioGRID) [PMID 21799000]; MDM2 (IntAct/BioGRID/HPRD) [PMID 12821780, 18632619, 19165858, 20195357, 25241761, 28092675 and 1 more]; MDN1 (IntAct/BioGRID) [PMID 35384245]; MET (IntAct/BioGRID) [PMID 35384245]; MIA3 (IntAct/BioGRID) [PMID 35384245]; MON2 (IntAct/BioGRID) [PMID 35384245]; MPZL2 (BioGRID) [PMID 28065597]; MRPL28 (IntAct/BioGRID) [PMID 35384245]; MRPS31 (IntAct/BioGRID) [PMID 35384245]; MSN (IntAct/BioGRID) [PMID 35384245]; MTA3 (IntAct/BioGRID) [PMID 25640309]; MYDGF (IntAct/BioGRID) [PMID 35384245].
IGF1R interacts with NAMPT (BIND/IntAct/BioGRID) [PMID 15604363, 35384245]; NAT2 (IntAct/BioGRID) [PMID 25640309]; NAXD (BioGRID) [PMID 33961781]; NCK1 (IntAct/BioGRID) [PMID 35384245]; NDC1 (IntAct/BioGRID) [PMID 35384245]; NDUFA4 (IntAct/BioGRID) [PMID 35384245]; NDUFS2 (IntAct/BioGRID) [PMID 35384245]; NEDD4 (BioGRID/HPRD) [PMID 12697834, 18286479, 18632619, 19165858]; NF2 (BioGRID) [PMID 28205554]; NIBAN2 (IntAct/BioGRID) [PMID 35384245]; NISCH (IntAct/BioGRID) [PMID 35384245]; NSUN2 (IntAct/BioGRID) [PMID 35384245]; NTPCR (IntAct/BioGRID) [PMID 35384245]; NTRK1 (BioGRID) [PMID 25921289]; NUMB (IntAct/BioGRID) [PMID 35384245]; NUMBL (IntAct/BioGRID) [PMID 35384245]; NUP155 (IntAct/BioGRID) [PMID 35384245]; NUP210 (IntAct/BioGRID) [PMID 35384245]; OS9 (IntAct/BioGRID) [PMID 35384245]; OSBPL11 (IntAct/BioGRID) [PMID 35384245]; OSBPL8 (IntAct/BioGRID) [PMID 35384245]; OSBPL9 (IntAct/BioGRID) [PMID 35384245]; OTUD7B (BioGRID) [PMID 33415003]; P4HA1 (IntAct/BioGRID) [PMID 35384245]; P4HB (IntAct/BioGRID) [PMID 35384245].
IGF1R interacts with PCM1 (BioGRID) [PMID 32062451]; PCNA (BioGRID) [PMID 27684187, 28924044, 32701997]; PDIA4 (IntAct/BioGRID) [PMID 35384245]; PDZD8 (IntAct/BioGRID) [PMID 35384245]; PEAK1 (IntAct/BioGRID) [PMID 35384245]; PFKP (IntAct/BioGRID) [PMID 35384245]; PGM1 (IntAct) [PMID 34591642]; PGRMC2 (IntAct/BioGRID) [PMID 35384245]; PHACTR4 (IntAct/BioGRID) [PMID 35384245]; PHB2 (BioGRID) [PMID 24051437, 28555617]; PI4KA (IntAct/BioGRID) [PMID 35384245]; PIK3R1 (IntAct/DIP/BioGRID/HPRD) [PMID 7589433, 7642582, 8603569, 8697095, 25241761, 35384245]; PIK3R2 (BIND/IntAct/BioGRID/HPRD) [PMID 7541045, 35384245]; PIK3R3 (IntAct/DIP/BioGRID/HPRD) [PMID 9415396, 9524259, 17360667, 25241761]; PLEKHA1 (IntAct/BioGRID) [PMID 35384245]; PLEKHA5 (IntAct/BioGRID) [PMID 35384245]; PLOD1 (IntAct/BioGRID) [PMID 35384245]; PLXNB2 (IntAct/BioGRID) [PMID 35384245]; PPM1A (IntAct/BioGRID) [PMID 28065597]; PPM1F (BioGRID) [PMID 28065597]; PPP1CA (IntAct) [PMID 31585087]; PPP6C (BioGRID) [PMID 27684187]; PRKCD (BIND/HPRD) [PMID 11884618]; PRKD1 (BIND/HPRD) [PMID 11884618]; PRKD3 (BioGRID) [PMID 35384245].
IGF1R interacts with PRKDC (IntAct/BioGRID) [PMID 35384245]; PRKN (BioGRID) [PMID 35256949]; PRNP (BioGRID) [PMID 36543142]; PSMB4 (IntAct/BioGRID) [PMID 35384245]; PSMC5 (BioGRID) [PMID 27684187]; PSMD3 (BioGRID) [PMID 36736316]; PTK2 (BioGRID) [PMID 10082579]; PTK7 (IntAct/BioGRID) [PMID 35384245]; PTPN1 (IntAct/BioGRID/HPRD) [PMID 8999839, 15976035, 16926280, 35384245]; PTPN11 (IntAct/DIP/BioGRID/HPRD) [PMID 7642582, 8895367, 10082579, 28065597, 35384245]; PTPN12 (IntAct/BioGRID) [PMID 28065597]; PTPN6 (IntAct/BioGRID) [PMID 28065597]; PTPN7 (IntAct/BioGRID) [PMID 28065597]; PTPRR (IntAct/BioGRID) [PMID 28065597]; PXN (BioGRID) [PMID 10082579]; QSOX2 (IntAct/BioGRID) [PMID 35384245]; RAB11A (IntAct/BioGRID) [PMID 35384245]; RAB1C (IntAct) [PMID 35384245]; RAB21 (IntAct/BioGRID) [PMID 35384245]; RAB3GAP1 (IntAct/BioGRID) [PMID 35384245]; RACK1 (BIND/IntAct/BioGRID/HPRD) [PMID 11884618, 11964397, 20871634, 27684187, 35384245]; RASA1 (IntAct/BioGRID/HPRD) [PMID 7642582]; RCN1 (IntAct/BioGRID) [PMID 35384245]; RCN2 (IntAct/BioGRID) [PMID 35384245]; RELA (BioGRID) [PMID 28205554].
IGF1R interacts with RET (BioGRID) [PMID 32062451]; RHOB (BioGRID) [PMID 34079125]; RNF213 (IntAct/BioGRID) [PMID 35384245]; RNF4 (BioGRID) [PMID 29180619]; RNF41 (IntAct/BioGRID) [PMID 29560723, 34591642]; RPL11 (IntAct/BioGRID) [PMID 21988832, 27684187]; RPL15 (IntAct) [PMID 31585087]; RPL31 (IntAct) [PMID 31585087]; RPL36 (IntAct) [PMID 31585087]; RPN1 (IntAct/BioGRID) [PMID 35384245]; RPN2 (IntAct/BioGRID) [PMID 35384245]; RPS16 (BioGRID) [PMID 27684187]; RPS27 (BioGRID) [PMID 27684187]; RPS27A (HPRD) [PMID 18632619]; RPS3 (BioGRID) [PMID 27684187]; RPS4X (BioGRID) [PMID 27684187]; RUVBL1 (BioGRID) [PMID 22939629]; SARS2 (IntAct/BioGRID) [PMID 35384245]; SCFD1 (IntAct/BioGRID) [PMID 35384245]; SCO2 (IntAct/BioGRID) [PMID 35384245]; SCRIB (IntAct/BioGRID) [PMID 35384245]; SDF2L1 (IntAct/BioGRID) [PMID 33961781, 35384245]; SDF4 (IntAct/BioGRID) [PMID 35384245]; SEC22B (IntAct/BioGRID) [PMID 35384245]; SEC23A (IntAct/BioGRID) [PMID 35384245].
IGF1R interacts with SEC23B (IntAct/BioGRID) [PMID 35384245]; SEC24A (IntAct/BioGRID) [PMID 35384245]; SEC24B (IntAct/BioGRID) [PMID 35384245]; SEC31A (IntAct/BioGRID) [PMID 35384245]; SEC61A1 (IntAct/BioGRID) [PMID 35384245]; SEC63 (IntAct/BioGRID) [PMID 35384245]; SEL1L (IntAct/BioGRID) [PMID 35384245]; SEPTIN10 (IntAct/BioGRID) [PMID 35384245]; SEPTIN6 (IntAct/BioGRID) [PMID 35384245]; SEPTIN8 (IntAct/BioGRID) [PMID 35384245]; SERPINH1 (IntAct/BioGRID) [PMID 35384245]; SERTAD1 (BioGRID) [PMID 35710446]; SFN (IntAct/BioGRID) [PMID 36736316, 36931259]; SFTPC (BioGRID) [PMID 33961781]; SH2B1 (BioGRID) [PMID 15767667]; SH3RF1 (IntAct/BioGRID) [PMID 35384245]; SHC1 (BIND/IntAct/DIP/BioGRID/HPRD) [PMID 7541045, 7559507, 8776723, 14764897, 15629149, 16113100 and 1 more]; SIRPA (BioGRID) [PMID 21799000]; SLAMF1 (IntAct/BioGRID) [PMID 28514442]; SLC23A3 (IntAct/BioGRID) [PMID 20368287]; SLC25A5 (BioGRID) [PMID 27684187]; SLURP1 (BioGRID) [PMID 33961781]; SMAD3 (BioGRID) [PMID 35831314]; SNAP29 (IntAct/BioGRID/HPRD) [PMID 11423532, 35384245]; SND1 (IntAct/BioGRID) [PMID 35384245].
IGF1R interacts with SNX1 (IntAct/BioGRID) [PMID 35384245]; SNX2 (IntAct/BioGRID) [PMID 35384245]; SNX5 (IntAct/BioGRID) [PMID 35384245]; SNX6 (IntAct/BioGRID) [PMID 35384245]; SOCS1 (BIND/BioGRID/HPRD) [PMID 9727029, 29991678, 32700452]; SOCS2 (BIND/BioGRID/HPRD) [PMID 9727029, 29559623]; SOCS3 (BIND/BioGRID/HPRD) [PMID 11071852]; SPR (BioGRID) [PMID 36736316]; SRC (BioGRID/HPRD) [PMID 8940173, 11964397]; SRPRA (IntAct/BioGRID) [PMID 35384245]; SRPRB (IntAct/BioGRID) [PMID 35384245]; SSH1 (BioGRID) [PMID 28065597]; STAT3 (IntAct/BioGRID/HPRD) [PMID 11463827, 25241761, 29559623]; STC2 (IntAct/BioGRID) [PMID 35384245]; STIM1 (IntAct/BioGRID) [PMID 35384245]; STIM2 (IntAct/BioGRID) [PMID 35384245]; STYX (IntAct/BioGRID) [PMID 28065597]; SYAP1 (IntAct/BioGRID) [PMID 35384245]; SYVN1 (BioGRID) [PMID 26536657]; TACC1 (IntAct/BioGRID) [PMID 35384245]; TAGLN (IntAct) [PMID 22245152]; TBCE (IntAct/BioGRID) [PMID 35384245]; TES (IntAct/BioGRID) [PMID 35384245]; TFRC (BioGRID) [PMID 35384245]; TGOLN2 (BioGRID) [PMID 35696571].
IGF1R interacts with THRSP (IntAct/BioGRID) [PMID 25640309]; TIMM44 (IntAct/BioGRID) [PMID 35384245]; TIMM50 (IntAct/BioGRID) [PMID 35384245]; TMPRSS11B (BioGRID) [PMID 34709727]; TMPRSS2 (BioGRID) [PMID 34709727]; TMPRSS4 (BioGRID) [PMID 34709727]; TMX1 (IntAct/BioGRID) [PMID 35384245]; TNPO1 (IntAct/BioGRID) [PMID 35384245]; TOP3B (BioGRID) [PMID 35748872]; TOR1AIP1 (IntAct/BioGRID) [PMID 35384245]; TP53 (BioGRID) [PMID 19165858]; TRAFD1 (IntAct/BioGRID) [PMID 35384245]; TRAPPC9 (IntAct/BioGRID) [PMID 35384245]; TRIM13 (IntAct/BioGRID) [PMID 35384245]; TRIM25 (IntAct/BioGRID) [PMID 25640309, 29117863]; TTC13 (IntAct/BioGRID) [PMID 35384245]; TTC17 (IntAct/BioGRID) [PMID 35384245]; TTYH2 (BioGRID) [PMID 28205554]; TUBA4A (BioGRID) [PMID 27684187]; TUBB6 (IntAct/BioGRID) [PMID 35384245]; UBA52 (HPRD) [PMID 18632619]; UBB (BioGRID/HPRD) [PMID 18632619, 27684187]; UBC (HPRD) [PMID 18632619]; UBE2N (IntAct/BioGRID) [PMID 35384245]; UBQLN1 (BioGRID) [PMID 28075048, 29054976].
IGF1R interacts with UBXN4 (IntAct/BioGRID) [PMID 35384245]; UGGT1 (IntAct/BioGRID) [PMID 35384245]; UGGT2 (IntAct/BioGRID) [PMID 35384245]; UNC5B (IntAct/BioGRID) [PMID 35384245]; UNC5CL (IntAct/BioGRID) [PMID 28514442, 33961781]; USP9X (BioGRID) [PMID 30338032]; VAPA (IntAct/BioGRID) [PMID 35384245]; VAPB (IntAct/BioGRID) [PMID 35384245]; VAV3 (BioGRID/HPRD) [PMID 11094073]; VEZT (IntAct/BioGRID) [PMID 35384245]; VIRMA (BioGRID) [PMID 29507755]; VPS45 (IntAct/BioGRID) [PMID 25640309]; WASF1 (IntAct/BioGRID) [PMID 35384245]; WASF2 (IntAct/BioGRID) [PMID 35384245]; WDR41 (IntAct/BioGRID) [PMID 35384245]; WDR44 (IntAct/BioGRID) [PMID 35384245]; XPO1 (IntAct/BioGRID) [PMID 35384245]; XPO5 (IntAct/BioGRID) [PMID 35384245]; YAP1 (BioGRID) [PMID 27684187]; YKT6 (IntAct/BioGRID) [PMID 35384245]; YWHAB (BIND/IntAct/BioGRID/HPRD) [PMID 9581554, 14651979, 15629149, 17353931]; YWHAE (BIND/IntAct/BioGRID/HPRD) [PMID 9111084, 27684187, 36931259]; YWHAG (IntAct/BioGRID/HPRD) [PMID 15324660, 17353931, 27684187]; YWHAQ (BioGRID) [PMID 27684187]; YWHAZ (BIND/IntAct/BioGRID/HPRD) [PMID 9581554, 27684187].
IGF1R interacts with ZNF471 (IntAct/BioGRID) [PMID 35384245].
IGF1R is in a complex with CXCR4 (CORUM) [PMID 16172123]; ESR1 (CORUM) [PMID 14764897]; GNAI2 (CORUM) [PMID 16172123]; GNB1 (CORUM) [PMID 16172123]; SHC1 (CORUM) [PMID 14764897, 16621671].